RELA (RELA proto-oncogene, NF-kB subunit)
Homo sapiens, ChEA3 tissue library, circulatory

Content: genes co-expressed with the factor in samples of this tissue

Co-expressed genes (300):
FBRS, CRTC2, ZC3H3, VPS37C, ZYX, ZNF598, CLASRP, PRCC, STRN4, TICAM1, GRINA, SUPT5H, CHERP, SETD1A, ZNF628, NAPA, RAPGEFL1, CNOT3, RIPOR1, CIZ1, SHISA5, ZNF319, ARL8A, ATXN2L, ZNF777,
CSNK1D, SNAPC4, PRKD2, UBQLN4, GET4, EPHA2, ZNF512B, PPP6R1, GSK3A, KCTD13, SGTA, SAP130, UBE2J2, TBKBP1, LRSAM1, PEAR1, PXN, CDC42EP1, ATP6V0C, ORAI1, NCOR2, OVGP1, PTPN23, PTBP1, HPS1,
BAHD1, COASY, KLF16, FRS3, ZC3H18, LRCH4, DCAF15, SLC25A28, MED15, DPP9, ARHGAP23, SCAF1, GDF15, ZDHHC18, AOC2, DENND4B, EMC6, SP2, AP5Z1, AP3D1, HSF1, ACIN1, CCDC137, CCDC97, PCGF2,
ASB6, SIRT6, HGS, RHOG, BAG6, C19orf47, GTF2F1, GIT1, OSGIN1, INTS15, GMEB2, MEN1, TRIM26, ZSWIM9, SF1, NKIRAS2, TBC1D10B, RBCK1, XAB2, NLGN3, ZNF316, SHFL, REXO1, PEX14, NDOR1,
MAP1S, KMT2B, OGFR, HPX, MYD88, ARHGAP39, SIN3B, PYY2, EHD1, PITPNA, RAB5C, PPP1R18, MBD1, SART1, IL4I1, PRR14, STX1A, INPP5E, REPIN1, ZNF384, CEP170B, ZNF653, C6orf136, HGFAC, PRRC2A,
PISD, PML, ZNF768, KPTN, WIZ, EEFSEC, ZNF865, ELF4, ADPRS, ANO7L1, GTPBP1, SRP68, VPS37B, ATG2A, AC068134.10, RHBDD3, ZBTB49, FIZ1, SLC9A1, NECTIN2, SCAMP4, TOLLIP, FHL3, RAVER1, ARHGDIA,
FAM110A, CLDN15, GPN2, COG1, DAP, REXO4, DNAJB12, TPRN, AKAP17A, TBC1D25, CSK, PYCR2, MED26, GNB2, BCAN, PRICKLE3, DBNDD1, RANBP10, AMH, PRMT2IP, CDC37, R3HDM4, MAP7D1, CHKB-CPT1B, CC2D1A,
SPINDOC, MAPK7, GTF2H4, CLPTM1, SCAMP2, ZNF385A, SH3GL1, PELP1, ULK3, RHBDD2, CARM1, ZNF296, SYMPK, NOC4L, MGRN1, DECR2, C1orf35, ATN1, FOSL1, ASCC2, BRPF3, RNPS1, ZDHHC8, SPHK2, PNPLA2,
MRPL4, VPS9D1, SHKBP1, TWNK, SLX9, TMEM11, CAPN15, CDK2AP2, ZNF205, MED25, ARPC5L, NHLH1, ZMIZ2, ZNF142, CACNG6, ERF, PPP1R12C, MED16, ESS2, UNC5CL, GRIK4, PRR22, PPAN-P2RY11, TRIP10, FAM171A1,
HDAC10, ZNF408, SOX15, MARK4, NOB1, TECTA, TRIM25, DDRGK1, TMEM86B, CPSF7, TEPSIN, MIER2, ZNF335, HMGA1, AC005077.14, MSRA, LASP1, RARA, TBC1D13, RNPEPL1, SPNS1, ATP6AP1, TAB1, HDAC7, GPR137,
RAI1, PRR12, SLC9A5, UBALD2, GORASP1, SLC5A11, SRC, SCAMP3, TOP3B, POM121C, USP36, TMIE, GFER, BCL2L1, NAA60, UQCC6, ZNF574, RP4-583P15.15, FHIP2B, TFE3, CCDC86, MTSS2, HM13, TRIP6, ENTREP3,
DNAAF5, POM121, WDR45B, C17orf100, ASMTL, DOLPP1, ARMC7, CDK11B, TMEM259, SMPD4, SF3A1, RPAP1, CCDC71, GABRR2, PSMF1, U2AF2, RNF166, ENG, PPRC1, UBALD1, AC255361.1, CBARP, MARK2, RNF31, MAP2K7
